# JUN kinase activity (GO:0004705)

Organism: Rattus norvegicus
Source: miEAA, GO Annotations indirect mature

microRNAs (1):
rno-miR-350
